# sprouting angiogenesis (GO:0002040)

Organism: Danio rerio
Source: FishEnrichr library GO Biological Process 2018
Set type: genes annotated to a Gene Ontology biological process

Genes (51):
- vegfab (vascular endothelial growth factor Ab)
- fbxw11b (F-box and WD repeat domain containing 11b)
- vegfaa (vascular endothelial growth factor Aa)
- cdh5 (cadherin 5)
- rtn4a (reticulon 4a)
- mttp (microsomal triglyceride transfer protein)
- rnf213a (ring finger protein 213a)
- rcan1a (regulator of calcineurin 1a)
- pgfb (placental growth factor b)
- gas6 (growth arrest specific 6)
- thsd7aa (thrombospondin, type I, domain containing 7Aa)
- vegfbb (vascular endothelial growth factor Bb)
- igfbp7 (insulin like growth factor binding protein 7)
- efnb2a (ephrin B2a)
- ano6 (anoctamin 6)
- cdc42 (cell division cycle 42)
- tgfbr3 (transforming growth factor, beta receptor III)
- loxl2b (lysyl oxidase like 2b)
- twist1a (twist family bHLH transcription factor 1a)
- gng2 (G protein subunit gamma 2)
- kctd10 (potassium channel tetramerization domain containing 10)
- ccbe1 (collagen and calcium binding EGF domains 1)
- tnfrsf19 (tumor necrosis factor receptor superfamily, member 19)
- bmpr2a (bone morphogenetic protein receptor type 2a)
- etsrp (ETS1-related protein)
- wars2 (tryptophanyl tRNA synthetase 2, mitochondrial)
- flt4 (fms related receptor tyrosine kinase 4)
- loxl2a (lysyl oxidase like 2a)
- slc2a1b (solute carrier family 2 member 1b)
- bmpr2b (bone morphogenetic protein receptor type 2b)
- fbxw11a (F-box and WD repeat domain containing 11a)
- sirt1 (sirtuin 1)
- abcg1 (ATP binding cassette subfamily G member 1)
- rnf213b (ring finger protein 213b)
- plxnd1 (plexin D1)
- vegfba (vascular endothelial growth factor Ba)
- dll4 (delta like canonical Notch ligand 4)
- nrxn1a (neurexin 1a)
- twist1b (twist family bHLH transcription factor 1b)
- nlgn1 (neuroligin 1)
- tinagl1 (tubulointerstitial nephritis antigen-like 1)
- sdf4 (stromal cell derived factor 4)
- eif3i (eukaryotic translation initiation factor 3, subunit I)
- fn1a (fibronectin 1a)
- flt1 (fms related receptor tyrosine kinase 1)
- tnfrsf21 (tumor necrosis factor receptor superfamily, member 21)
- slc2a1a (solute carrier family 2 member 1a)
- kdrl (kinase insert domain receptor like)
- arhgef9b (Cdc42 guanine nucleotide exchange factor 9b)
- rspo3 (R-spondin 3)
- jmjd6 (jumonji domain containing 6, arginine demethylase and lysine hydroxylase)
